Factor: HMGN3 (high mobility group nucleosomal binding domain 3)
Species: Homo sapiens
Database: ChIP-Atlas target genes
Method: ChIP-seq peaks within 1 kb of the transcription start site, averaged over public experiments; at most 1,000 genes are listed

Genes ranked by mean peak score (1000):
RIPOR3, ANK1, TAL1, LYL1, PPOX, RFX1, DNAJB2, HERC1, GP1BB, PRAME, ADARB1, MRPL40, HIRA, TOP3B, SNX12, SDE2, KMT2A, KMT2E, TMPPE, GLB1, ASIC4, NUP214, HMX3, VWA7, HMBS,
CRKL, ZNF76, TFR2, SYNRG, USP9X, SNAP29, PI4KA, CAT, SACK1A, DAB2, NBEAL2, POMZP3, MAPK1, SEC13, VILL, PGRMC2, DDX59, PEX3, ADAT2, ID3, CUL7, MST1, RTL10, GNB1L, ZNF3,
RAD23A, SYCE2, TRMT2A, RANBP1, FAM3C, MTF2, SGK1, HPN, CARHSP1, EIF2D, SPATA9, RHOBTB3, NUF2, NRAS, TJP3, AURKAIP1, XRN1, TXNIP, B3GALT4, DDAH2, ATG4D, WASL, PHF1, P2RX6, ARL8B,
SERPINB1, AHI1, SUMF2, SLC25A40, MKRN2, G0S2, DBF4, TRIB3, ANO10, ABHD5, PRR5, CMTR1, UBE2L3, SNAPC5, ADNP, KMT2C, KDM1A, SSBP2, GSE1, VWDE, TMEM87B, FBXW2, USP32, NR1D2, NKIRAS1,
SKIL, LRRC37A3, OTUD7B, PICALM, SCAND3, IL1R1, RUNX1T1, YARS1, S100PBP, SLX9, TBC1D5, SOCS2, SPTB, ALDOC, RNF168, HES1, NFE2, TIGAR, LBR, COMT, RAD51AP2, EIF1B, EXOSC6, DDI2, PSMG1,
NBPF1, H3C2, HSPE1-MOB4, HSPE1, HSPD1, DHRS12, STMP1, NFAT5, CCNDBP1, VARS1, LSM2, DNM1, DNAJC9, CIZ1, IMPDH2, PRKAR2B, PPM1F, TTC4, PRKRIP1, SLC24A1, INTS14, TRNAU1AP, PRDX1, SELENOH, BBLN,
DCLRE1B, CCNL1, AP4B1, EIF4H, ABCF1, NDUFS7, BCAP29, ODAD1, EFCAB14, RESF1, HILPDA, IL40, ZNF786, SMIM14, LZTR1, CTNNB1, MARCHF2, PARP1, TGIF1, PHF19, MINDY2, COMMD2, TMEM222, DHRS13, YPEL1,
TAF12, UCHL5, RO60, KATNA1, ACTB, KEAP1, DGCR8, LNPK, THAP7, GATA1, PPIL2, TATDN3, NSL1, SS18L2, SEC22C, NADK, EEF2K, DGCR6L, CELF1, SCRIB, HOXB9, MARCHF8, UNKL, DYRK3, SRSF4,
SRP9, BROX, AIDA, SRSF11, LRRC40, GPSM3, ABCF3, HEBP2, MTRNR2L8, DRAP1, C11orf68, CAPN2, TSEN15, OSR2, UBE2K, MED15, GTF2H2C, GTF2H2, SCAP, C6orf47, PDPR, ST6GAL1, GORASP2, UNK, SLC33A1,
IQUB, GATAD2A, NUCKS1, NMNAT1, LZIC, MPP1, USP6NL, SDF2L1, TTC33, ADAM17, RFESD, PTP4A2, POLE3, C9orf43, DHDDS, SAR1B, POR, ESYT2, DPY19L4, PNPLA8, PXT1, KCTD20, TDP2, SURF6, STRADA,
DCP1A, CDC27, ACOT13, SNX18, NAPA, HSP90AB1, CYSTM1, RASSF5, BHLHE40, USP15, NKTR, GCLM, FAM227B, DTWD1, DRG2, ASL, PSMF1, HNRNPD, GNPDA1, COXFA4, POFUT3, EZR, SLC25A16, NFE2L2, PTCD1,
FLVCR1, DNAJB12, CPSF4, TOMM34, TMEM41A, NCOA1, CALM1, ZBTB12, MAP2K1, CLIC4, C2, EIF1, SLFN14, DIP2A, AVPI1, ATR, TRIM37, H4C11, OSBP2, GTF2IRD2B, EDEM1, CCDC7, C5orf24, KLHL12, GYPA,
RRAGC, DBI, C2orf76, ZNF410, TFAM, INSIG1, DUS1L, ANKRD12, ZNF341, H4C12, N4BP3, CSKMT, C11orf98, RIPK2, MAZ, ABHD16A, IMMP2L, VAMP4, GP6, GNPAT, FSAF1, RIT1, PIP4K2C, GFER, METTL13,
SIRT1, ESYT1, DCAF10, OSBPL9, NET1, H1-4, DDX1, POLR2C, UQCC6, POFUT4, SLC25A13, SERTAD3, MRPL21, KCTD5, IGHMBP2, RBM45, NCOA3, MTG1, LARP1, CCDC88A, ACVR1, STAT1, MTIF2, UPF3A, PCBP2,
GYPB, FLOT1, ZNF184, USP33, SLC9B1, DCK, USP20, C9orf78, SET, ALAD, CMIP, CDC73, ABCB10, KLHL27, FAM8A1, CSPP1, TMEM14B, RSPH14, NECAP2, SYP, NUP133, LYPLAL1, BNIP3, TRAM1, GARS1,
ZNG1F, ZNG1E, ZNG1C, MRGPRE, CSRNP1, CLCN3, ZBTB40, STX18, SLC66A1, AKR7A2, VSIR, SKIC2, NELFE, MDM4, HMGN2, FKBP5, DGCR2, CRBN, ARRDC4, TPK1, STX16, SCN9A, TMEM64, VPS18, GPD1L,
CYRIB, PSMD9, KCNH2, HPD, SNUPN, RPL37, CPED1, CLTC, ARHGEF1, RIMOC1, SNAP47, MAPKAPK3, JMJD4, DNAJC11, CISH, ATP6V0D1, NR4A1, MON2, SMIM12, SLC16A1, SERPINB9, MYL12A, DEPDC1, TXN, PDE8A,
DYNC2I1, CAB39, ARRDC3, TMEM50B, RFC2, DMTN, C22orf39, RABIF, JUND, FOXO3, ASXL2, EXD1, CHP1, CC2D1B, AKIRIN1, SPRYD4, GTF2H2C_2, RNF7, PDF, METTL8, DCAF17, CUTA, SLC44A1, NAMPT, LRRC71,
NCBP2AS2, NCBP2, MRPS33, FOSL1, RAB4A, MSH5, GYPE, FAM53C, ELK4, CDC25C, ZCCHC4, GLUL, FNTA, AP5Z1, ZSCAN30, TUBB, TMEM242, RIMBP3C, RIMBP3B, HSF4, HACL1, CALU, BTD, TMEM14C, SNX17,
RABGGTA, LSM14B, HTR5A, EIF2B4, ATP6V0E1, RHBDD1, PPT1, GET1-SH3BGR, GET1, CUL9, TMEM126A, CDKN2C, C3orf86P, TMEM60, PHTF2, CD320, INTS15, SPI1, NDUFAB1, ANPEP, CAPNS1, WDFY1, UBA52, FUCA2, FNIP1,
SH2B1, MECR, IER5, CYCS, CEMP1, ANKRD50, SARAF, CYB561D1, TP53BP2, PA2G4, XPC, SH2B3, RBM15, PRICKLE4, PNMT, LSM3, HBS1L, FZD1, FRS3, DYNC2I2, SCAND1, GTPBP10, GGCX, YTHDF2, RTN3,
MRPL45, ADK, SPEN, NDUFA12, DIAPH1, ADPRS, SUSD1, CISD3, STOML1, SETX, RNF212B, MTCH1, MRPL15, SUPT3H, RPL35, METAP1, ARPC5L, UROD, PI16, MT2A, KIF21A, FASTK, BOD1L1, WSB1, TMEM259,
RAF1, PRUNE1, ORC5, MINDY1, LIN9, KDM3B, CPSF1, SPG21, SLC25A39, CLSPN, CCDC71L, VARS2, ST7L, HMGCL, HABP4, DNAJC25-GNG10, DNAJC25, CPT2, CHPT1, CAPZA1, CA1, TAGLN2, LARS2, FBXO42, POFUT1,
PLAGL2, MAPK6, GUK1, BRIX1, AP3B1, TRIP4, NOS3, MAPK1IP1L, RNF145, RIMBP3, KLF11, GOLGA1, ERLIN1, EPRS1, DRC8, XYLB, PLEKHG4, WIZ, UBAP2L, TVP23B, IFT56, TPBGL, SUCO, RRP1, NXF1,
NUDT3, IST1, INKA2, DDX20, CYTH3, CD63, LTAP1, ANXA11, SYPL1, RCOR3, LRRC61, FBXO22, BAG6, ACTR3C, SLC25A19, PSMD5, NRBF2, CDKN1B, ANKRD40, ACSF3, VIM, SLC37A4, MACO1, LUC7L2, KIF22,
SKIC8, UBALD1, SIX5, SETD5, NDST2, MAF1, POLR1E, PLD6, LNPEP, C17orf75, ZCCHC3, PRELID3A, LPIN2, FAF1, ESCO1, HNRNPF, CORO1C, CACUL1, ZNF593, TRAF4, POLG2, PHETA1, MRPS35, GALNT11, DDIT3,
CBLL1, C1orf232, BIRC2, SLBP, FLYWCH2, ZNF740, TRIB1, SAR1A, ERI1, EDC4, CSAD, CDK4, ZNF318, TMEM170A, R3HCC1, PTBP3, ZNF891, ZNF10, TM7SF3, COX5A, SLC27A4, PRC1, HGSNAT, SLC12A4, SCAF1,
RBM34, RABGAP1L, FKBP9, EXOG, CTSC, BCL7B, STXBP3, MTX2, KDM7A, ULBP1, RPS24, FADS2, FADS1, TESMIN, KAZALD1, KANSL3, EIF2B3, STAG1, MPC2, DCAF6, BTBD1, TPD52L1, PRKAB1, NDUFC2-KCTD14, NDUFC2,
MAST2, MAPK8IP3, HINT3, GMDS, VPS37D, TMC6, QDPR, PARK7, FAM149B1, ECD, CDC37L1, CD164, AOPEP, AKR1A1, DMTF1, YOD1, SYDE2, PXMP2, POLE, PFKFB2, MTRES1, LDHA, H4C9, DDX46, COPS7B,
CDK11A, CCPG1, C2orf42, PIERCE2, AXL, ATMIN, STRN, SPAG5, RALGDS, PSMD11, TBCCD1, GXYLT1, ASCC1, ANAPC16, PDCD2, VPS11, VEZF1, TRIM24, STEAP3, SLC45A4, SLC39A13, PRMT3, PRELID2, MAPK8, TRPC4AP,
STK4, SNX3, KCNH1, STMN1, PWP2, NCOA4, LOC102724159, ELF2, BCR, TGFBR1, RPS15, PSAP, IRF6, ANKRD31, ZNF74, WTAP, TRPM7, ST3GAL3, SPATA1, SOD2, SNX19, SGSM3, H2BC11, H2AC11, GNG5,
ATL2, TSFM, TMED2, RAC1, PLD3, MRPL55, EEF1AKMT2, CCDC97, C19orf47, THNSL1, SP4, HEMK2, HIPK3, TFB2M, SRF, RNF19A, PNRC1, MCOLN1, CNST, CEP83, TIGD1, PCGF5, NRF1, JMY, EIF4E2,
CYP20A1, ZER1, ZBTB9, TMEM243, SF3A3, RAB11A, KLHDC10, HERPUD2, DRAM2, CEPT1, ARID2, SPRING1, RNFT2, RNF11, RAD50, PBLD, OLFM2, MRPL53, HNRNPLL, HNRNPH3, FKBP8, ALG5, TUBB2A, POLR2J3, PDE4A,
PAQR7, PABPC4, CD46, AGK, ZNF692, ZNF425, ZNF398, USP45, UBC, SLC6A6, RHEB, RBSN, PPP3CB, PEX26, ARID1A, TSPAN10, THRAP3, TDRD7, P4HA1, NPLOC4, METTL9, MED23, BLTP2, GBE1, ZMYM6,
RAB5A, PDIK1L, GEMIN5, EFHB, DESI2, COQ8A, SACM1L, MOB4, BPTF, ZC3H6, UBE2A, SPATC1L, NMRAL1, MTHFR, MRPS31, HMOX2, EXOC2, CYREN, CLCN6, ZBTB38, STARD4, SRSF3, SND1, PLAGL1, HM13,
DR1, CPOX, AGO3, ZMIZ1, TBL1X, TAOK2, SLC35A3, SGO1, RMDN3, RGS2, OGFOD2, CCNC, TBL2, SPN, MRPL16, GPR3, C7orf25, ZNF436, INO80C, IBA57, H3C10, VPS13D, UBE2I, PDLIM5, MKLN1,
CDKN2AIP, CDC42, ANTXR2, ACTR3, VRK2, RANGAP1, PPP1R3B, PKN2, LUC7L3, DPP9, UNC5B, RGL2, POT1, PKNOX1, PARD6B, MYADM, GEMIN8, CAPZA2, PLEKHF2, LMBR1, IQCH, ARHGEF11, AAGAB, VPS13C, POLR3E,
MTRNR2L2, DEPDC1B, IFT38, CLOCK, KIF2A, VPS26C, UBIAD1, SRSF10, MRPS15, MAPT, GALE, CBFA2T3, BBS5, ATP1A1, ANKRD46, YJU2, VEGFA, TCF12, TAF7, RTN4, PRKAG1, NOL11, IPO13, HNRNPL, GET4,
CHAMP1, SLC6A9, TOR1B, TMEM68, TGS1, SRSF2, PARPBP, NUP37, MFSD11, DLD, CREBRF, ZNF397, UIMC1, TRMT61B, TAP1, TAF10, STEAP1B, PSMB9, COLEC11, TMEM69, S100A2, RCE1, PRKDC, PARS2, NOL7,
MCM4, GPBP1L1, DHX34, ACP5, REXO4, RASA4B, MAN2C1, LMTK2, EPB41L5, UFL1, SUMO2, WHR1, SMPD1, SLC25A33, PTH2, MDM2, GFY, DXO, CCDC91, CARS1, ZC2HC1C, USP42, TIPRL, SLC37A3, SDCBP
